Organism: Homo sapiens
Source: ChEA3 tissue library, cervix
Content: genes co-expressed with the factor in samples of this tissue

Co-expressed genes (300):
SULT1E1 SEPTIN7P7 MTCO1P24 IL4I1 RASSF4 RPL34P21 RP11-302I18.1 RP11-120J4.1 RPL30P5 DENND1C ACOX3 AF224669.3 RPL13AP3 AC144530.1 AP1B1P1 MERTK RPL26P37 IBSP RPS4XP1 KRABD1 RPL34P6 RNASE1 CD37 LAPTM5 ADGRE1
RP11-538P18.1 ZNF559-ZNF177 RPS7P4 CTD-2248H3.1 RNF175 CASP1P2 MSNP1 RPL3P1 ZNF613 AC007383.6 MTND6P4 PPIAL4F HPN RP11-264F23.1 YWHAZP5 TRGV8 RPS17P13 AP000568.2 RP11-571F15.3 TERF1 AC074117.13 AP000343.1 TREM2 AP000641.1 RPS23P3
CTD-2651B20.2 TERF1P3 HMGB1P29 RP11-310A13.2 RPL35AP19 TERF1P4 RP11-112N19.1 TERF1P1 TRAV27 NRBF2P1 RP11-696L21.2 RP11-297B17.2 RP1-228H13.2 RP11-478B9.2 RP11-51L5.2 RP11-235D19.2 RP11-478H16.1 UBE3AP2 UBA52P3 RP11-781E19.1 RPS3AP35 RP11-288G3.3 RPL21P133 AC093166.1 RP11-147K6.1
RP11-701I24.1 CHORDC2P RP11-7G12.1 ZNF728 RP11-757G14.3 RPL21P12 ZNF723 ARPC3P2 RP11-366M4.1 FAM120A2P RPS3AP4 RP11-543B16.1 RPL35AP26 RPL17P25 ASB15 RP1-313L4.4 RPL21P17 RP11-333A23.2 AC009302.2 HNRNPCP8 AC013429.4 TLX1 LAX1 RP11-32B5.1 YWHAZP2
RPL10L HLA-DQB1 RP11-69M1.3 RP13-383K5.4 DEGS2 RPL7P12 CTD-2370N5.3 HMGB2P1 RPS8P10 RPL5P5 ZNF534 CYTL1 RPLP1P13 BRDT TIMM8B RP11-1109M24.13 RP11-953B20.2 RP11-864J10.2 RPL13P2 RPL8P2 VPS35P1 RHOXF2 AC009413.2 RP11-395C3.1 TPM3P7
RPS19P1 RP11-983G14.3 SLC7A13 MTATP8P1 RPS6P16 RPL7AP58 RPS20P14 RP4-814D15.2 NACA4P NDUFB5P1 LZTS1 RP5-961K14.2 RPL19P20 RP11-80I15.1 NPM1P12 FES NPM1P21 RP11-824M15.3 RP5-1107A17.2 HSPD1P5 AC093107.7 RPL17-C18orf32 RPL37P23 RPL35P9 ADAM29
SUSD6 MYL6P1 RPS15AP1 RP11-311P8.2 RPL34P31 COX20P1 RP11-629B11.4 RP11-157L10.1 WNK3 RPL21P129 CTD-2510F5.6 AC007365.4 RP11-389O22.4 RPS24P6 RP11-296A18.5 FRG2B CENPCP1 TREX2 GABRA1 KRT18P59 AC096664.1 TRIM63 RP11-62E14.2 RP11-466F5.9 RP11-668G10.2
RPL5P1 RP11-118H4.1 HMGN2P6 RPL36AP26 MEIKIN GPR26 YWHAEP5 GS1-21A4.2 ADAM3A RPL26P35 RP11-729L2.2 FLT1 SNX29P1 APOC4-APOC2 RPL7P33 MTCO3P21 ZBTB8OSP2 FCGR1CP PON1 AC007969.5 RP11-613M5.2 RPL17P43 PTMAP4 RPS15AP24 RP11-39C10.1
RP11-624L12.1 CTB-1048E9.7 RPL12P16 RNF111 RP11-812I20.2 RP11-52B19.1 RP11-864G5.1 CTD-2550O8.7 THUMPD2 SLC67A1-AS GAB3 HSPD1P1 APH1B NDE1P2 CTD-3035D6.1 L3MBTL4 RP11-313P13.4 RPL4P3 RPS12P2 SRRM1P3 PLA2G7 TERF1P5 PARM1 LRRK2 RP11-288E14.2
RP11-254G11.1 RP1-34B20.4 RPS8P3 AL078584.1 PAG1 OOEP CSTB RPL13AP6 TNIP3 CIROZ RP11-332O19.2 RPS7P11 C19orf38 RP11-732A19.1 RP11-78H18.2 RPS15AP25 RP11-163E9.2 AC008753.3 SHCBP1L RPS15P5 RP11-529H20.3 DENND2D RPL12P14 AC068657.2 RAB7B
C1QA RP11-490K7.1 RP11-275F13.3 SLC17A8 RP11-591L14.1 ATP1A2 HNRNPA1P35 HRH4 RBP7 RP11-592N21.1 AC006335.11 CYP8B1 IL17F RP11-524O24.2 ARID5A RPL21P103 RPL32P34 RPL21P66 TCN2 RPL9P28 RP11-690D19.1 CFHR1 AC073264.10 FCGR1A S1PR2
TCN1 SPINK2 CLDN16 CEACAM22P AC093142.2 RP3-507I15.1 AC019109.1 CTSH NKG7 RP4-641G12.4 NECAB2 H3-5 TCHP RPL7AP11 PSTPIP1 NANOGNB GP5 RPS4XP18 RP11-832N8.1 CBLN2 ANAPC11 AIRE CFAP68 RPL15P3 C16orf86

Transcription factor: SPI1 (Spi-1 proto-oncogene)
